Gene set: ANGPTL7
Species: Homo sapiens
Database: Enrichr library BioPlex 2017
Set type: proteins that physically interact with the named protein or belong to its complex
Resource: http://bioplex.hms.harvard.edu/

Genes (12):
- GNB2 (G protein subunit beta 2)
- CCT2 (chaperonin containing TCP1 subunit 2)
- KBTBD7 (kelch repeat and BTB domain containing 7)
- EDEM2 (ER degradation enhancing alpha-mannosidase like protein 2)
- TXNDC11 (thioredoxin domain containing 11)
- EDEM3 (ER degradation enhancing alpha-mannosidase like protein 3)
- TFAP4 (transcription factor AP-4)
- TCP1 (t-complex 1)
- CCT7 (chaperonin containing TCP1 subunit 7)
- CCT6A (chaperonin containing TCP1 subunit 6A)
- NMT1 (N-myristoyltransferase 1)
- HSD17B8 (hydroxysteroid 17-beta dehydrogenase 8)
